GO term: protein complex oligomerization
Species: Gallus gallus
Database: Gene Ontology annotations
Description: The process of creating protein oligomers, compounds composed of a small number, usually between three and ten, of component monomers; protein oligomers may be composed of different or identical monomers. Oligomers may be formed by the polymerization of a number of monomers or the depolymerization of a large protein polymer.
Identifier: GO:0051259
Synonyms: protein oligomer assembly; protein oligomer formation; protein oligomerization
Parent terms: is a protein-containing complex assembly
Child terms with annotated genes: protein hexamerization (9); protein homooligomerization (126); protein tetramerization (59); protein heterooligomerization (12); protein trimerization (14)
Aspect: biological process
Evidence codes: IDA direct assay; IEA electronic annotation; ISS sequence or structural similarity

Genes annotated directly (3):
- BLM (Bloom syndrome RecQ like helicase): involved in, IDA PMID:28228481; IEA; ISS
- TMEM173 (transmembrane protein 173): involved in, IDA PMID:30842659; IEA
- TMEM70 (transmembrane protein 70): involved in, ISS

Genes annotated directly: involved in, IEA (13):
- STOML2 (stomatin like 2)
- MCU (mitochondrial calcium uniporter)
- SNUPN (snurportin 1)
- DNM1L (dynamin 1 like)
- WDCP (WD repeat and coiled coil containing)
- ZNHIT6 (zinc finger HIT-type containing 6)
- ZC3H12A (zinc finger CCCH-type containing 12A)
- HGSNAT (heparan-alpha-glucosaminide N-acetyltransferase)
- BEST1 (bestrophin 1)
- HSCB (HscB mitochondrial iron-sulfur cluster cochaperone)
- CD247 (CD247 molecule)
- SLC31A1 (solute carrier family 31 member 1)
- OPA1 (OPA1, mitochondrial dynamin like GTPase)

Further genes annotated to more specific terms (153):
EHD4, SAMHD1, TP63, ATL2, TTR, KCNC4, ALDH1A3, KCNJ12, KCTD17, A0A8V0X0Z1, PPP1R36, A0A8V0XPS2, A0A8V0XGA7, TGM2, KCNS2, A0A8V0ZG70, CARD9, IKZF4, OPN1LW, FIGNL1, KCNG2, CD74, AQP2, ACACB, CRYAA,
ARC, LRRC8A, TMEM120B, ALDH1A2, KCNC1, DNM1, AQP5, APPL2, HCN1, TP53BP1, MOSPD2, CARD11, NUDT21, KCTD7, KCNA3, KCNS1, KCNG3, GLS2, LRRC8D, CRTC1, UPB1, KCNV1, KCND3, CDADC1, KCNT1,
KCNC2, TMEM120A, MCOLN1, A0A8V0YTN5, STEAP4, KCTD16, PKD2L1, KCND2, BVES, HSF3, TP53, TNFAIP1, KCNA4, KCNJ2, MAT1A, KCTD14, NINJ1, SYCP1, EVL, JMJD6, TWNK, KCTD10, LOC121108177, GLRA3, AQP11,
KCTD1, KCNA2, KCTD4, OSBPL2, THG1L, KCNG1, A0A8V0YTP2, TRPA1, PNPT1, CALHM3, TRPM2, LETM1, CALHM1, STK3, CHMP2A, EHD3, KCNV2, KCTD5, TRPM1, P2RX7, APIP, CPSF7, KCTD21, RHO, TRPM3,
KCTD12B, KCNB2, A0A8V0X186, ALDH9A1, TP73, KCNA1, KCNS3, PRNP, CEP57, KCNB1, STK4, CPSF6, TK1, RRM1, POLQ, AQP4, SCARA5, KCNA10, KCTD15, LOC107055327, KCTD18, NME3, SLC1A2, AQP10, USP16,
SOD2, KCTD9, KCNG4, MLKL, SPAST, KCTD2, KCNF1, KCNA6, ECT2, ITPR3, GNMT, RRM2, FARSA, ME1, UGDH, MIF, SHMT1, VSTM5, B2M, PRPS2, SHKBP1, PXDN, KCTD8, PKD1, A0A8V1A1M7,
CTH, ITPR1, BASP1
